microRNA set: CYSLTR1
Species: Homo sapiens
Database: miEAA, NPInter mature

microRNAs (1):
- hsa-miR-424-5p
